Organism: Arabidopsis thaliana
Source: Gene Ontology annotations
Aspect: molecular function
Evidence codes: IDA direct assay; IEA electronic annotation

Genes annotated directly (2):
- AT4G18940: enables, IEA
- AT4G18930: enables, IDA PMID:9148938; IEA

Further genes annotated to more specific terms (2):
AT4G24730, NUDT7

GO term: cyclic-nucleotide phosphodiesterase activity
Catalysis of the reaction: a nucleoside cyclic phosphate + H2O = a nucleoside phosphate.
Identifier: GO:0004112
Parent terms: is a phosphoric diester hydrolase activity
Child terms with annotated genes: 2',3'-cyclic-nucleotide 3'-phosphodiesterase activity (2); 2',3'-cyclic-nucleotide 2'-phosphodiesterase activity (2)
